Abnormal Kidney Morphology MP:0002135
Mus musculus, Enrichr library MGI Mammalian Phenotype Level 4 2024

Set type: genes associated with a phenotype
Resource: http://www.informatics.jax.org/

Genes (548):
Pex5, Padi4, Rnf10, Lamb2, Cimap1d, Bicc1, Rbm10, Chst2, Adgb, C1ql2, Lepr, Col4a3, Kcnt1, Crocc2, Ncoa2, Tal1, Shh, Tnfsf8, Ociad1, Pdk2, Ephb1, Nog, Rit1, Fa2h, H4c16,
Cd200r1, Cacna1c, Epha6, Grik3, Pi16, Gnas, KIAA0825, Casp2, Mei4, Slc38a2, Ripk3, Ubtf, Aadac, Ikzf4, Disc1, Ptgs2, Apcs, Lifr, Ccno, Trappc1, Sh3pxd2a, Kl, Six2, Mmp2, Hif1an,
Msh3, Glis2, Fsd2, Pdgfc, Slc25a15, Invs, Havcr2, Aff4, Cln3, Cnot3, Ybx3, Agpat2, Kpna2, Exosc3, Ppil1, Sall1, Dnah5, C3ORF70, Mid1, Wars1, Fah, Sacs, Bmp5, Ovol1, Ppm1n,
Trim61, Gdf1, Wnt2b, Pik3c2a, Chd5, Arhgdia, Clca2, Sowaha, Scgb1a1, Gdnf, Rbl1, Hrh1, ZNF469, Btbd17, Hs3st5, Nphp1, Gfra1, Smg1, Arhgef16, THUMPD3-AS1, Dkc1, Gpld1, Uox, Tmem145, Sack1d,
Il9r, Kat8, Bcl2, Col4a5, Pdgfb, Hoxa4, Vstm2a, Nav1, Bcar3, Afdn, Rfk, Tbx18, Kdm3a, Phkg1, Pierce1, H3-3A, Pdgfd, Mex3b, Acot4, Evi2b, Plcb1, Sgsh, Bmper, Trpv5, Cyp24a1,
Btbd1, Mdm2, Plekha8, Ptgs1, Chd2, Hsd17b2, Ddx6, Podxl2, Eng, Lamp1, Fbn2, Agtr1a, Nalcn, Gcgr, Son, Stim1, Phrf1, Pof1b, Wdfy3, Stx11, Tmem163, Sdhb, Pbrm1, Nme1-nme2, Hells,
Mafb, Ndfip2, Ppp3cb, Wnt5a, Nol3, Drgx, TAAR3P, Stat4, Tbc1d32, Alkbh1, Fut4, Pkd2, Lmx1b, Rpl12, Nt5c2, Rras2, Sdccag8, Slc29a3, Lzts2, Krt31, Frem1, Pmch, Flt3, Slc12a1, Garem1,
Agtr2, Pygo2, Cartpt, Sgpl1, Ryk, Parp4, Prl3d1, Epb41l4a, C1ORF116, Ambn, Dio1, Cpa3, Cxadr, Tmem160, Mir210, Krt2, Ppt1, Trex1, Cd36, Prickle1, C19ORF38, Gsr, Ppia, Pla2g15, Top3b,
Pnkp, Luc7l, Grem1, Slit3, Btg1, Lrrtm2, Tle4, Ptcd2, Wnt11, Cfh, Chordc1, Phactr1, Gnptg, Lrrk2, Aprt, Tns2, Lox, Gnptab, Pdss2, Adamts1, Gstz1, Gata5, Thbs2, Cnga3, Tgfbr2,
Vstm5, Mocos, Ccn3, Fcrla, Rspo1, Was, Hspa4l, Faim2, Msi2, Klrb1, Tnfrsf11b, Irf3, Kiss1r, Cysltr1, Marchf3, Extl3, Acd, Gli3, Zfp354a, Rpe, Otc, ZNF234, Clrn1, Zbed4, Spz1,
Ap4e1, Aldoc, Notch3, Pkdcc, Atf2, Map4k5, Sbf1, Ret, Pllp, Folr1, Wdhd1, Ermp1, Traf6, Ift172, Pomk, Ecscr, Sugp1, Sinhcaf, Gne, Dgat2l6, Paqr5, Vamp4, Arid5b, Gdf10, Fgf23,
Dmp1, Top2a, Ace, Pkd1, Tiparp, Maf, Stag1, Epha3, Tcf21, Plxnc1, Dpf2, Sack1b, Rbbp4, Gdf15, Rhpn1, Dusp8, 6430548M08Rik, Aqp2, Itga8, Ssr1, Bex3, Duox2, Calcb, Tfap2b, Dact3,
Clcn2, Mmp14, Acot1, Cdca7l, Esrp1, Umod, Sack1h, Trp53inp2, Dhcr7, Adamts6, Slc3a1, Alkbh8, Nfia, Hmx2, Klhl3, Brinp3, Adrb2, Klhl5, Tgds, Mir192, Kcnh6, Dspp, Arhgap35, Pdcd6ip, C2cd4c,
Macroh2a2, Cand1, Adm2, Serping1, Arsg, Sstr2, Sfmbt2, Thoc1, Meis1, Cnot7, Amer1, Wipi1, Pkhd1, Lin7c, Braf, Tgm3, Wdr11, Mgst2, Ssbp2, Cldn17, Cdh11, Zfp148, Nek2, Lmod3, Hcar1,
Id3, Rnf14, Hsd11b2, Ica1, Fmo3, Asic2, Hddc3, Nr1h3, Prkdc, Naa10, Galk2, Cfd, Mmut, Flii, Chmp2b, C3ar1, Atp6v0d1, Ptpn14, Lbr, Lgi3, Cxcr4, Thop1, Cyp26a1, Chrna2, Fmn1,
Tcf25, Pstpip1, Gata2, Hibch, Acvr2b, Slit2, Cul9, Iglon5, Cln8, Cygb, S100a3, Lancl2, Il1r1, Spry1, Dnah11, Rtl5, Sox21, Gp2, Gpr155, Pccb, Ndufb9, Xdh, Aqp6, Aplnr, Prkab1,
Tmed10, Agt, Eef1d, Casp8, Tmem174, Abca5, Robo1, Clcnka, B9d1, Ppp4r2, Tsg101, Pcnt, ZNF236, Fmo5, Zfp503, Eppin, Prdx6, Golm1, Col4a1, Apcdd1, a, Notum, Crlf2, Vrk3, Tfcp2l1,
Zc3h8, Ebf2, Gkn1, Pign, Limk2, Mrpl12, Bcl2l11, Spred2, Fosb, H1f0, Elfn2, Serpina5, Skp2, Cfb, Mfsd8, Bag6, Tmem74, Dact1, Nphs1, Fgd5, Ffar3, Col4a4, C1qtnf1, Rtn4rl2, Cdkn1c,
Tns1, Sclt1, Chrnd, Hnf4g, Fgf14, Ncf1, Kif13a, Abhd17c, Klk8, Serpine1, Dach2, Chsy3, Slc26a9, Ptgis, Larp1, Trim9, Il17rc, Wbp11, Dpy19l1, Odf2l, Crmp1, Mc3r, Tgfbr3, Khsrp, Kras,
Sptan1, Fam72a, Edc3, Shisal1, Stk26, Gpc3, Bst2, Dnah6, Gapvd1, Zfand6, Etv5, Grk5, Foxc1, B3galt2, Timp3, Cacna2d2, Nucks1, Tgfb2, Klhl6, Galc, Gpbar1, C16ORF89, Fas, Dnase1, Six1,
Cthrc1, Nt5e, Carmil3, Lgr4, Gak, Mettl26, Slc17a8, Bdkrb2, Ces1g, Lime1, Lamc2, Lmtk2, Nos3, Tspan32, Tdrp, Scnn1b, Sphk1, Cnr2, Fgf20, Gla, Robo2, Npnt, Arih2, Thbd, Gpsm1,
Cck, Myom3, Dnmbp, Tph2, Mplkip, Rubcn, Fam20a, Cybb, Nfat5, Cx3cr1, Pigm, VNN3P, Ppp4r3b, Col27a1, Tmem248, Fbxo5, Enpp1, Il21r, Cldn7, Cxcl17, Zzef1, Psme1, Il9
